Cell type: Outer radial glia, Brain, Glioblastoma
Species: Homo sapiens
Database: CellMarker 2.0
Cell Ontology: CL:0000681
Papers: Outer Radial Glia-like Cancer Stem Cells Contribute to Heterogeneity of Glioblastoma. Cell stem cell 2020 (PMID 31901251) | Tackling the Many Facets of Glioblastoma Heterogeneity. Cell stem cell 2020 (PMID 32142659)
Tissue: Brain
Condition: Glioblastoma

Marker genes (1):
- PTPRZ1 (protein tyrosine phosphatase receptor type Z1): experiment (PMID 31901251, 32142659)
